# ZNF107 (zinc finger protein 107)

Organism: Homo sapiens
Source: ChEA3 tissue library, upper GI
Content: genes co-expressed with the factor in samples of this tissue

Co-expressed genes (300):
SHBG, RP11-640N20.8, TRBV7-1, AC073109.2, RP11-690D19.1, CELA2B, KRTAP4-1, SVOPL, CPA6, SPX, CLSTN3, EDN2, C2CD4A, CNGB1, AC004076.7, SCGB1A1, CBLB, MRPL33, SMIM10, HMGB1P21, RPL23AP52, NDE1P2, BTNL2, HMGN2, ERMARD,
BUB3, ZNF215, KLHL4, APPBP2, RPL21P43, MAD2L1, TUBAP2, RPL23AP7, TMTC4, GUCY1B2, GABRB2, LSM5, CAMK2A, RP3-509L4.3, FBXL12, SURF2, AGTR2, TWIST1, TYRP1, CD8A, RASGRP3, RAB8A, RP11-1023L17.1, TMSB4XP4, CRTC1,
RNF183, CTD-2651C21.3, CCS, ZNF253, CIP2A, TMEM135, RAB28P5, HMGN2P4, AMN1, SLC9A7, DENND10, ORC3, SPRYD4, EXOC4, LRRTM4, RP11-417J1.3, PTPRG, AP003068.18, TAC3, TPTE2, CNGA1, CKLF, PRPSAP1, SFT2D3, SMKR1,
PECR, CENPA, RIMBP3B, AC136289.1, RP11-331G2.6, CACNA2D1, SKIDA1, PRR13P5, LASP1NB, ERN1, GPRIN2, KCTD6, DLX1, SLIRP-OT1, C2orf92, ZNF788P, TMA7, C1orf167, FGF13, CTD-2576F9.1, IDO2, STC1, ZNF507, VPS37A, PHF1,
ERMN, ACKR4, SUGP1, RP1-121G13.3, PPIA, NEU3, MITD1, TBX21, RPL32, PHACTR4, RP11-1281K21.1, RP11-15H20.8, RP11-241F15.7, KNOP1P4, STEEP1, SUPT20H, RPL7P59, RP11-577H5.1, CHST4, TLE2, DNAJC19P1, HMGB3, AC073069.2, ZPR1P1, PRICKLE3,
NEMP2, PSMC6, RP11-820I16.2, MID1, PABPC1P8, SEC23IP, EYS, CHORDC2P, C22orf42, MRPS18C, HSPA12A, KLRC1, THOC2, RPL10AP1, TMEM237, PABPC1P7, C1QTNF5, RHEB, ZNF528, ANKRD29, CCNA2, ST8SIA3, H2BC15, C9orf85, MED14,
PCDHB14, H4C3, WDR31, STK33P1, CDCA3, TM6SF2, RP11-152F13.10, NUCLEOLINP1, TIA1, SMC4, NKX3-2, RP11-466F5.6, FBXL4, ANKRD30BP2, RP11-745A24.2, GEN1, CT55, PAPOLB, ZSCAN32, SCN3A, ACSM3, FAM163A, SCML1, HSBP1L1, TMCO4,
ATP6V0A2, CENPP, SHLD2P1, PABPC1L, SBSPON, RUMY3, RASL11B, NTM, BAD, UNC45B, FKBP7, SYP, ZNF594, ING4, PARD6G, TEX56P, SPRN, UBE2C, GABRG2, NOX5, H2AC25, ADA2, RP11-64K12.1, AC084219.2, CD72,
MEIOB, ASB15, GOLGA6L4, PLEKHG2, SARS2, RP11-359H18.2, KLRA1P, ARHGEF39, ZNF221, PLIN2, TCP11L1, GLUD2, PCGF1, RP11-1396O13.1, NHLRC1, ZC3H12D, AP000361.2, RP11-115N12.1, SRRM4, AL356053.1, TSSK4, IGLON5, RP11-713C19.2, ADGRD2, NSMCE4A,
ZKSCAN2, POLR3GL, AMY2B, THTPA, MOSPD3, SH3GL2, NEIL3, HMGB2, ZNF428, DNTTIP2, ZNF836, ZNF595, ZNF614, CEP19, PODXL2, BMP7, MINDY1, ZNF443, METTL3, TMEM258, RP11-329N22.2, ZNF610, RPL5P31, CLK1, XRCC2,
RPL5P14, ABC14-864958H18.2, TBC1D3I, SHQ1, FUNDC2, AS3MT, ZNF232, CDCA4, RPL7AP34, SMAD1, COPS5, ZNF670-ZNF695, ARHGAP28, RP11-1415C14.4, MAGEH1, ZNF625, ZNF674, GABRR3, FMO6P, ADGRE2, CTC-308K20.4, CCDC14, PDE1A, RP11-388B24.4, SGF29,
FBXO48, CTB-159G17.3, ABCC13, SYNE4, CBLN3, FABP5P2, LRRC2, LNPK, GAPDHP74, MYCBPAP, RPL7AP31, CMC1, HARBI1, CDH12P4, RP11-481K16.2, PIP4P1, SLC14A2, CDC25C, ADGRV1, MEGF6, CDKL3, MAS1, DIRAS1, CHIAP2, PAMR1
